# acyl-CoA oxidase activity

Organism: Candida albicans SC5314
Source: Gene Ontology annotations
Aspect: molecular function
Evidence codes: IBA biological aspect of ancestor; IEA electronic annotation; ISS sequence or structural similarity

Catalysis of the reaction: a 2,3-saturated acyl-CoA + O2 = a (2E)-enoyl-CoA + H2O2.

Genes annotated directly (3):
- POX1 (Pox1p): enables, IEA; IBA
- PXP2 (Pxp2p): enables, IEA; ISS PMID:12794933; IBA
- POX1-3 (acyl-CoA oxidase): enables, IEA; IBA

Identifier: GO:0003997
Parent terms: is a oxidoreductase activity, acting on the CH-CH group of donors, oxygen as acceptor
